# FAM8A1

Organism: Homo sapiens
Source: Enrichr library BioPlex 2017
Set type: proteins that physically interact with the named protein or belong to its complex
Resource: http://bioplex.hms.harvard.edu/

Genes (25):
- CD320 (CD320 molecule)
- CD79B (CD79b molecule)
- CHRND (cholinergic receptor nicotinic delta subunit)
- CLEC2D (C-type lectin domain family 2 member D)
- EGFL6 (EGF like domain multiple 6)
- FGFR1 (fibroblast growth factor receptor 1)
- FUT3 (fucosyltransferase 3 (Lewis blood group))
- GLG1 (golgi glycoprotein 1)
- GPRC5C (G protein-coupled receptor class C group 5 member C)
- NDFIP1 (Nedd4 family interacting protein 1)
- NDFIP2 (Nedd4 family interacting protein 2)
- OMA1 (OMA1 zinc metallopeptidase)
- OSBPL8 (oxysterol binding protein like 8)
- PLSCR1 (phospholipid scramblase 1)
- PTGIR (prostaglandin I2 receptor)
- SDCBP (syndecan binding protein)
- SLC18A1 (solute carrier family 18 member A1)
- SLC51A (solute carrier family 51 member A)
- SYVN1 (synoviolin 1)
- UBB (ubiquitin B)
- VDAC3 (voltage dependent anion channel 3)
- WBP1 (WW domain binding protein 1)
- YIPF3 (Yip1 domain family member 3)
- ZDHHC17 (zDHHC palmitoyltransferase 17)
- ZDHHC9 (zDHHC palmitoyltransferase 9)
